# HAP1

Organism: Homo sapiens
Source: miEAA, miRTarBase mature

microRNAs (21):
- hsa-miR-1249-5p
- hsa-miR-149-3p
- hsa-miR-298
- hsa-miR-3150b-3p
- hsa-miR-4510
- hsa-miR-4728-5p
- hsa-miR-4784
- hsa-miR-5197-3p
- hsa-miR-6127
- hsa-miR-6129
- hsa-miR-6130
- hsa-miR-6133
- hsa-miR-6731-5p
- hsa-miR-6760-5p
- hsa-miR-6785-5p
- hsa-miR-6797-5p
- hsa-miR-6873-5p
- hsa-miR-6883-5p
- hsa-miR-7-5p
- hsa-miR-8085
- hsa-miR-9500
